# NFYB (nuclear transcription factor Y subunit beta)

Organism: Homo sapiens
Source: ChEA3 tissue library, hematopoietic
Content: genes co-expressed with the factor in samples of this tissue

Co-expressed genes (300):
PRLH, AC003958.1, KRT41P, TIMM9P3, RP11-63K6.5, GGTLC1, POU5F1P2, BCAR1P2, KRTAP5-11, CICP2, BCAR1P1, KRTAP20-4, CEACAMP7, PPP1R14BP5, CTD-2302E22.5, RP1-90J20.10, OR6M2P, RP11-432M24.4, GAMTP2, NKX2-6, ABHD11, OFD1P13Y, B4GALNT2, RBM41, MAP2K1P1,
RP11-397E7.4, GNB1L, DNAJA2, ATP6V0E1, RP11-317P15.6, CES3, ANGPTL8, PXMP4, IMPA2, TEX36, CTC-360J11.6, RP11-767C6.1, IQUB, TMED8, RP11-334E6.2, GHRHR, SEL1L2, RP11-769N22.2, AC007325.4, C20orf141, RYKP1, ARMCX4, DAZL, ZNF788P, OFD1P11Y,
GMNN, CXorf58, ARL2BP, PHB1P17, UBE2A, INCENP, MYOCD, TNFRSF11A, SH2D6, HDGFP1, TXNRD1, UBE2I, AMPH, RP11-334E6.4, TIMELESS, KRTAP4-1, MRPL33, BMS1P17, SF3B2, BRD7P2, OLA1P3, SFXN1, FAM168A, CERKL, RP11-457K10.2,
MMACHC, UBE2T, GNG7, AC006499.1, RP11-1267H10.2, CCDC127, POTEG, BRI3BP, DBI, GUSBP4, RP11-249L12.1, RP11-146D12.5, SLC16A8, SERBP1P1, MIEF1, TK1, NAPSA, PPIB, SERBP1P5, BAIAP2L1, CECR7, HIP1, SEPHS1P6, HMGB1, OR4S1,
ZC3H13, SPATA12, SMIM10L2A, TBX6, PNPLA8, RP11-718L23.1, PATE4, MIER2, APOOP3, TRIM60P9Y, ARHGAP28, RETN, SEPHS1, CDKN2D, NLRC4, GALK2, RP11-673C5.1, PRR16, PSG6, PRSS29P, CGB2, RP11-941H19.2, SERBP1, TMEM132E, BCL2L14,
TMEFF1, MRPL20, TRPS1, RNF34, PRSS42P, CCER1, MAP3K9, TRIM60P15, SLC35F3, ANXA13, ZNF493, DIAPH3, TEX13C, ACOT11, AC107081.1, RNF135, GJA8, CTSV, OR6M3P, HOOK2, MPDZ, UQCC3, BANF2, RP11-174O3.1, RP4-614C10.4,
PRR29, MRPL19, LST1, CTC-463N11.1, LCP1, GTF2IP3, S100P, TRIM46, RP11-331G2.6, SLC26A11, TMEM107, PIPOX, TBPL2, DOC2A, TLL1, RCC2P6, EDN2, GUSBP6, RPL7L1P13, SPTLC2, TPX2, KRT8P24, TMEM79, CAMTA1, LRRC10,
GPR12, GGT1, AACSP1, PIK3C2G, RP11-197P3.1, REPS2, ANKRD62, MEIOC, RTL10, RSL24D1P6, KCTD21, LRRC41, EEF1A1P39, DESI1, DCK, MRPL22, KCNG1, CAPZB, TXNDC15, RP11-293B20.2, AKR1B10, SV2B, OSGIN1, DNAI4, SCIN,
SUV39H2, ARMH4, METTL21EP, OR7E129P, ADRB3, TRIM49B, MYOM3, TMEM138, ARGFX, OVCH1, P2RX3, RP11-113C12.2, RBBP8NL, C16orf89, HMGB1P38, ZDHHC2, PPP2R2B, CENPB, GRXCR2, MATN3, FGFR3, TNFRSF1B, ZBP1, FKBP1C, SRP54-AS1,
NDUFB9P3, SHISAL2A, TRBV24OR9-2, NAGA, POTEM, TACR3, GNRHR2, KCNK3, VRTN, SSX1, AL139333.1, IQCN, GAPT, RP11-521C10.1, PATZ1, CRTAM, NALCN, BICD2, PPIG, ERV3-1, MMP21, OTUD4P1, VIPR2, GGT6, RNF224,
LOC102723475, PNPLA4, C5, PPP4R3B, UQCRQ, BICRA, AC007969.5, TOR1AIP2, UMOD, NTRK3, CASP14, RP11-1217F2.22, EBF2, VDAC2, AC074117.13, ZYG11A, GABRE, KCNH6, PCDH17, KIAA2012, KATNBL1, COG5, RNF207, SLC25A3P1, C14orf39,
SIGLECL1, FDX1, RPS15, RP11-77H9.1, DTHD1, NR1I3, RAD21L1, RP4-800G7.2, CHST9, MLXIPL, COL19A1, KIR3DX1, ABCD3, GIN1, TMC2, VCF1, VWA3B, CSPG4P12, OR4C45, NDUFA5P6, RSPH3, HAUS8P1, SCN3A, PSG3, RP11-512N21.1
